Hereditary Thrombophilia
Homo sapiens, Rat Genome Database disease ontology annotations

Identifier: DOID:9005359
Parent terms: is a thrombophilia
Evidence codes: EXP inferred from experiment; IAGP association of genotype and phenotype

Genes annotated directly (2):
- F8 (coagulation factor VIII): IAGP from ClinVar
- F5 (coagulation factor V): EXP from CTD PMID:9136971
